Organism: Homo sapiens
Source: Probes & Drugs

Targets (11):
- PRIM2 (DNA primase subunit 2): inhibitor; drug target
- POLD3 (DNA polymerase delta 3, accessory subunit): inhibitor; drug target
- POLE3 (DNA polymerase epsilon 3, accessory subunit): inhibitor; drug target
- POLD4 (DNA polymerase delta 4, accessory subunit): inhibitor; drug target
- POLE (DNA polymerase epsilon, catalytic subunit): inhibitor; drug target
- POLE2 (DNA polymerase epsilon 2, accessory subunit): inhibitor; drug target
- POLA1 (DNA polymerase alpha 1, catalytic subunit): inhibitor; drug target
- POLA2 (DNA polymerase alpha 2, accessory subunit): inhibitor; drug target
- PRIM1 (DNA primase subunit 1): inhibitor; drug target
- POLD1 (DNA polymerase delta 1, catalytic subunit): inhibitor; drug target
- POLD2 (DNA polymerase delta 2, accessory subunit): inhibitor; drug target

Compound: TROXACITABINE
